TG(20:0/20:3n6/20:1(11Z))
Homo sapiens, Harmonizome dataset HMDB Metabolites of Enzymes

Link: http://www.hmdb.ca/metabolites/HMDB45952
Set type: metabolite
Association: protein-metabolite associations by manual literature curation
Measurement: association by literature curation

Genes (34):
APOA1, APOA4, APOA5, APOB, APOC3, APOE, CD36, CEL, CES1, CETP, CPT1A, CPT1B, CPT2, DGAT1, DGAT2, LIPA, LIPC, LIPE, LIPF, LIPG, LPL, MGLL, MOGAT1, MOGAT2, MOGAT3,
MTTP, P4HB, PLB1, PNLIP, PNLIPRP1, PNLIPRP2, PNPLA3, PNPLA4, SLC27A1
